# malonic acid import across plasma membrane

Organism: Schizosaccharomyces pombe
Source: Gene Ontology annotations
Aspect: biological process
Evidence codes: IMP mutant phenotype

The directed movement of malonic acid from outside of a cell, across the plasma membrane and into the cytosol.

Genes annotated directly (1):
- mae1 (plasma membrane malate/succinate:proton symporter Mae1): involved in, IMP PMID:8750236

Identifier: GO:0098715
Synonyms: malonate import into cell; malonic acid import into cell
Parent terms: is a import across plasma membrane; is a malonic acid transmembrane transport
